Gene set: neural
Species: Homo sapiens
Database: Harmonizome dataset GeneRIF Biological Term Annotations
Set type: biological term
Association: gene-biological term associations from literature-supported statements describing functions of genes
Measurement: association by literature curation

Genes (495):
ELP1 CREB1 WASL LAMA1 TIMP1 VSX2 TERF2 GDF11 CXCL13 FGF2 SNRPN DVL3 PAFAH1B1 PTGS2 HMGA2 DBH DRD2 MIR96 RET GJD2 SOD1 NEUROD1 NFKB1 DKK1 IGF2
KCTD15 CBL SALL4 MID1 SOX2 H2AZ1 SLC6A2 ARFGEF2 CDK5R1 ACHE MIR9-1 MTRR CNR1 DNAJC2 PTPRZ1 CYP2A6 NRXN1 SOX10 NEDD4L GLRB NF1 KDM6A CNR2 BMP2 NRBP2
NEDD8 TGFB1 FRMD7 ACTR2 PAX6 PARD3 PRKCA H3-4 AP1S2 TH CD55 DTNBP1 CADM3 FXR1 MIR148A VSNL1 ANKRD13A RBM45 MTR TNF NR2F2 LMX1A MIR10B S100A10 S100B
FOXO4 MMP9 CD34 SALL3 NRG1 GABBR1 BSG EPO FZD3 ADGRG1 IL3 SALL2 ALDH1A1 NBEA EPHA4 SMN1 FANCD2 EPHB1 NFASC NTRK3 USP16 CD63 IGF1 MIRLET7A1 CKAP2L
DISP3 NAE1 PNOC KCNQ1 TNC SIM2 HAX1 SNCAIP TLX2 MX1 VIP MYCN PHOX2B CXCL8 PAX7 NEK1 CNNM2 TAGLN3 PPY SHOX ACSL4 SLC6A4 SULT1A1 POU5F1 KAT6B
PDGFRA BRAF NPY NKX2-2 CD99 INS HMOX1 MECP2 NR2E1 CNTN1 GJA1 DIRAS1 NRGN ZEB2 YKT6 TRPV1 MAP3K5 GNRH1 PLK1 ABCB1 PIK3CA CDH2 SLC19A1 PTPRG BTG2
KISS1 HOXA1 BMP4 DRD3 RUNX1 RHOC TERC CAMK2B BCL2L1 NOS2 HOXB1 KIF5A ISL2 APP BIRC2 CLU KLC1 OLIG2 FAAH CRIPTO EIF4ENIF1 CACNA1C NEWENTRY ZBP1 TGFA
CHD7 NBR1 MYC BMP1 GRIA2 SGK1 MIR135B TTF1 SNRPB NR4A2 DLK1 EIF4E CHD5 ST3GAL3 TEAD4 DMPK MSX2 CSF3 NTN1 PDGFRB RXYLT1 NES PMP22 NRP1 PTBP1
DRD4 MLH1 F2 TCOF1 HS3ST4 CFTR IL1B HIF1A CHRNA3 LRFN5 EPX MIR34A TOP1 EPHA3 GRM4 LEP OLIG1 FUZ COMT FXR2 ADCY7 CD24 KIAA0586 MTOR ASPM
FOLH1 VEGFA KDM7A FABP7 NFE2L2 SLC1A3 ZNF804A PTPRA ECE1 TRPV4 CTNND1 ADH5 TEK TP53 TPBG CFH OXTR LEPR BDKRB2 MAPT ASCL1 ATM VANGL2 GABRA2 PRNP
TRIM32 FGFR1 MMP3 APOE ST8SIA4 DVL2 IL2 GNGT1 EGFR MKI67 EGR1 DLGAP4 CPLX2 PRND SEMA4D FIZ1 CYP1A2 HAND2 PLA2G10 POU3F2 PNPLA6 LRP6 CRPPA ITGB1 SMARCA1
STIL TRADD PROM1 AGT KCNE1 FNDC5 TCN2 OPRK1 MIR197 TAS1R3 ANGPT1 GLI1 CDKN1A SCG5 CADM1 AGO2 MAPK1 DLL1 SLIT3 CALCA TLX3 PRICKLE1 INHA BDNF SIRT1
UCP2 KLF4 LMNA MIR302A CXCR4 GLDC ITCH NGFR GPC5 OPRM1 GAP43 TUBB3 AVPR1A REST GNB1 NAT2 HOXB5 SUFU CACNA1A HDAC4 HPSE CASK ACKR3 NOS1 NCAM1
SEC24B SALL1 TNFSF10 HTT GLUD2 MIR204 HES5 HSD17B10 CDKN2A GLA IL5 GSK3B SNCA AVP HTR6 KCNA3 GCH1 EGF LHX2 CASZ1 NRXN3 SEC23IP TFAP2A RAB4A FOXO3
AQP4 CTNND2 ST8SIA2 AMT P2RX1 TAC1 SMC3 FEZF2 PCDH10 GZMB FMR1 SLC6A3 SLC25A27 TBXT MARK4 SHH DHFR TEAD1 CNTF BECN1 RELN SIRPB1 PTCH1 CHURC1 CD320
MTHFD1 MSX1 DISC1 FAM168B LGALS1 SUB1 GDNF LIF SRRM4 BMI1 CREB3L1 HUWE1 MAOA SLC19A2 EFNB3 NEDD4 DACT1 HES1 NPAS4 WWC1 PTEN ABCG2 CELSR1 KCNH2 YY1
SIRT2 AKT1 PYY KLRD1 PTN DYRK1A MATK F5 KDR SRY LMNB1 IL7 DCT NGB CASP8 IFNB1 BCOR NODAL RCOR1 PLCB1 CD68 ADM WT1 MSH2 MIR10A
TPH2 MTHFD1L RASL10A BCL2 CTNNB1 JMJD1C SIX6 HS3ST2 ABCA2 ADIPOQ GRIN2B PDLIM5 NOTCH1 L1CAM MIR376C SOX1 GRM5 MIR137 FZD6 TERT KIF1B DRAXIN ARHGAP32 SMAD4 GLRA2
CRHR1 BACE2 MTHFR YAP1 MIR125B2 TDP2 WNT1 PSEN1 NTRK1 CD4 PBK RMST CDK4 BCL6 BAD HDGF UCHL1 LIN28A STAT3 SOCS3 APAF1 PAX3 CXCL12 HES3 PARP1
CD46 TGFBR2 FUT4 IDO1 VANGL1 SCRIB TJP1 SMAD7 ID2 MIR125A ADCYAP1 TP63 PRKG1 CBS HES7 TACR1 EPAS1 FOXP2 IL6 ITGA5
